# Chronic Kidney Diseases

Organism: Homo sapiens
Source: DisGeNET, all sources
Class: Disease or Syndrome

Score 0.3 or more (10):
- SEC61A1 (SEC61 translocon subunit alpha 1)
- LCN2 (lipocalin 2)
- APRT (adenine phosphoribosyltransferase)
- RETN (resistin)
- AOC3 (amine oxidase copper containing 3)
- MT2A (metallothionein 2A)
- FAN1 (FANCD2 and FANCI associated nuclease 1)
- IL19 (interleukin 19)
- NGF (nerve growth factor)
- CDK20 (cyclin dependent kinase 20)

Score 0.1 to 0.3 (143):
- CST3 (cystatin C)
- REN (renin)
- CFH (complement factor H)
- FLT1 (fms related receptor tyrosine kinase 1)
- GCKR (glucokinase regulator)
- SLC7A9 (solute carrier family 7 member 9)
- PKD2 (polycystin 2, transient receptor potential cation channel)
- SLC34A1 (solute carrier family 34 member 1)
- CD36 (CD36 molecule (CD36 blood group))
- CLCN5 (Cl-/H+ antiporter 5)
- DAB2 (DAB adaptor protein 2)
- SLC22A1 (solute carrier family 22 member 1)
- SLC22A2 (solute carrier family 22 member 2)
- TRPC6 (transient receptor potential cation channel subfamily C member 6)
- PRKAG2 (protein kinase AMP-activated non-catalytic subunit gamma 2)
- BCAS3 (BCAS3 microtubule associated cell migration factor)
- SHROOM3 (shroom family member 3)
- CLDN19 (claudin 19)
- COL4A5 (collagen type IV alpha 5 chain)
- CPS1 (carbamoyl-phosphate synthase 1)
- NPHS1 (NPHS1 adhesion molecule, nephrin)
- OCRL (OCRL inositol polyphosphate-5-phosphatase)
- PDE4D (phosphodiesterase 4D)
- SGK1 (serum/glucocorticoid regulated kinase 1)
- SLC6A13 (solute carrier family 6 member 13)
- ALMS1 (ALMS1 centrosome and basal body associated protein)
- CLDN16 (claudin 16)
- WDR37 (WD repeat domain 37)
- WDR72 (WD repeat domain 72)
- AOC1 (amine oxidase copper containing 1)
- ACADL (acyl-CoA dehydrogenase long chain)
- ACADS (acyl-CoA dehydrogenase short chain)
- AGT (angiotensinogen)
- AGTR1 (angiotensin II receptor type 1)
- AHR (aryl hydrocarbon receptor)
- ALB (albumin)
- ALDOB (aldolase, fructose-bisphosphate B)
- ARHGDIA (Rho GDP dissociation inhibitor alpha)
- AVP (arginine vasopressin)
- C9 (complement C9)
- MYRF (myelin regulatory factor)
- TMEM258 (transmembrane protein 258)
- CRP (C-reactive protein)
- CTNNB1 (catenin beta 1)
- DACH1 (dachshund family transcription factor 1)
- ACE (angiotensin I converting enzyme)
- DPP4 (dipeptidyl peptidase 4)
- EGFR (epidermal growth factor receptor)
- EPO (erythropoietin)
- GABPA (GA binding protein transcription factor subunit alpha)
- GATA3 (GATA binding protein 3)
- GH1 (growth hormone 1)
- HIF1A (hypoxia inducible factor 1 subunit alpha)
- IGF2R (insulin like growth factor 2 receptor)
- IL1B (interleukin 1 beta)
- IL6 (interleukin 6)
- LEP (leptin)
- LGALS3 (galectin 3)
- FADS1 (fatty acid desaturase 1)
- LPA (lipoprotein(a))
- NR3C2 (nuclear receptor subfamily 3 group C member 2)
- MYH9 (myosin heavy chain 9)
- MYO1E (myosin IE)
- NFE2L2 (NFE2 like bZIP transcription factor 2)
- NOS3 (nitric oxide synthase 3)
- TNFRSF11B (TNF receptor superfamily member 11b)
- PON1 (paraoxonase 1)
- PPARG (peroxisome proliferator activated receptor gamma)
- PRODH (proline dehydrogenase 1)
- PTH (parathyroid hormone)
- PTPRN2 (protein tyrosine phosphatase receptor type N2)
- SAA1 (serum amyloid A1)
- ATXN2 (ataxin 2)
- CCL2 (C-C motif chemokine ligand 2)
- SHBG (sex hormone binding globulin)
- SLC5A2 (solute carrier family 5 member 2)
- TFDP2 (transcription factor Dp-2)
- TFPI (tissue factor pathway inhibitor)
- TGFB1 (transforming growth factor beta 1)
- TNF (tumor necrosis factor)
- UMOD (uromodulin)
- VDR (vitamin D receptor)
- VEGFA (vascular endothelial growth factor A)
- FGF23 (fibroblast growth factor 23)
- PIP5K1B (phosphatidylinositol-4-phosphate 5-kinase type 1 beta)
- APOL1 (apolipoprotein L1)
- DNAH17 (dynein axonemal heavy chain 17)
- KYNU (kynureninase)
- SELENBP1 (selenium binding protein 1)
- NAT8 (N-acetyltransferase 8 (putative))
- PKD2L1 (polycystin 2 like 1, transient receptor potential cation channel)
- DLGAP2 (DLG associated protein 2)
- MMP20 (matrix metallopeptidase 20)
- KL (klotho)
- ADIPOQ (adiponectin, C1Q and collagen domain containing)
- FADS2 (fatty acid desaturase 2)
- RAPGEF5 (Rap guanine nucleotide exchange factor 5)
- CORIN (corin, serine peptidase)
- SDCCAG8 (SHH signaling and ciliogenesis regulator SDCCAG8)
- PDXDC1 (pyridoxal dependent decarboxylase domain containing 1)
- SYNE2 (spectrin repeat containing nuclear envelope protein 2)
- NUP160 (nucleoporin 160)
- DNAJC16 (DnaJ heat shock protein family (Hsp40) member C16)
- GRIP1 (glutamate receptor interacting protein 1)
- SH2B1 (SH2B adaptor protein 1)
- IFT172 (intraflagellar transport 172)
- SLC17A5 (solute carrier family 17 member 5)
- HAVCR1 (hepatitis A virus cellular receptor 1)
- SOST (sclerostin)
- CDK12 (cyclin dependent kinase 12)
- SOX18 (SRY-box transcription factor 18)
- CCHCR1 (coiled-coil alpha-helical rod protein 1)
- INO80 (INO80 complex ATPase subunit)
- ELOVL2 (ELOVL fatty acid elongase 2)
- MKS1 (MKS transition zone complex subunit 1)
- SARS2 (seryl-tRNA synthetase 2, mitochondrial)
- SLC47A1 (solute carrier family 47 member 1)
- IFT122 (intraflagellar transport 122)
- HAMP (hepcidin antimicrobial peptide)
- SLC13A3 (solute carrier family 13 member 3)
- CERS4 (ceramide synthase 4)
- KIRREL2 (kirre like nephrin family adhesion molecule 2)
- PLXDC2 (plexin domain containing 2)
- FBXL20 (F-box and leucine rich repeat protein 20)
- SLC22A16 (solute carrier family 22 member 16)
- TMEM67 (transmembrane protein 67)
- UBE2Q2 (ubiquitin conjugating enzyme E2 Q2)
- NLRP3 (NLR family pyrin domain containing 3)
- ZNF618 (zinc finger protein 618)
- THEM4 (thioesterase superfamily member 4)
- NTAN1 (N-terminal asparagine amidase)
- TMEM229B (transmembrane protein 229B)
- ALMS1P1 (ALMS1 pseudogene 1)
- STOX1 (storkhead box 1)
- DOK6 (docking protein 6)
- SLC16A9 (solute carrier family 16 member 9)
- OTOGL (otogelin like)
- SLC13A5 (solute carrier family 13 member 5)
- ASPG (asparaginase)
- MIR1908 (microRNA 1908)
- LINC01723 (long independently transcribed non-coding RNA 1723)
- CFAP418-AS1 (CFAP418 antisense RNA 1)
- LINC01804 (long independently transcribed non-coding RNA 1804)

Score below 0.1, mostly text-mined (921):
ANGPT2, CASR, GLP1R, PCSK9, COPD, AHSG, APOE, CD59, MSTN, MPO, SERPINA5, POSTN, IGAN1, EDN1, HGF, HP, IL18, SMAD3, MGP, SPP1, FGF21, ACTB, AGER, B2M, CYP24A1,
DECR1, MMP2, MMP9, MTHFR, SOD2, HNF1B, TP53, ABCG2, GDF15, KEAP1, MMRN1, SIRT1, ACE2, P2RY12, ATM, BMP7, COL4A3, CCN2, DSPP, EPOR, FGFR4, FOXO3, IFNG, IGF1, IL1A,
CXCL8, IL10, IL17A, LRP2, PTX3, ADAM17, TLR4, NPHS2, SLC33A1, PPARGC1A, DKK1, PGR-AS1, ATF4, BGLAP, BMP2, VPS51, CAT, CD40, CHGA, CYP11B2, CYP27B1, DMP1, FCGR3A, FCGR3B, FN1,
MTOR, GCG, GSTM1, IL1RN, ITGAM, KLK1, MUC1, SERPINE1, PAX2, PECAM1, PIK3CA, PIK3CB, PIK3CD, PIK3CG, REG1A, SLC20A2, TFF3, BEST1, ESS2, CABIN1, NOX4, EHMT1, PPP1R2C, CFHR5, MIR21,
ABCA1, ACR, ACVR2A, PARP1, AMH, APOA1, BDNF, BMP1, C3, DDR1, CD14, CETP, CLU, COL4A4, COX8A, CYP3A4, EDNRA, ELN, EPAS1, F10, FABP1, FGF2, FOXO1, GC, GJA1,
GLI2, GSTT1, HLA-DRB1, HSPA5, ICAM1, ILF3, LCAT, SMAD2, MEFV, MFAP1, MME, MMP1, PENK, ABCB1, PKD1, PLAU, PPARA, MAPK1, PRNP, MOK, SELE, SOD1, ST2, STAT5A, STAT5B,
UCP2, VCAM1, VWF, XDH, TNFSF11, APLN, NAMPT, UTS2, BTN2A1, DIANPH, POLDIP2, PYCARD, ALPK1, PNPLA3, COL18A1, TRIM63, CNDP1, LRSAM1, IL33, FBXO32, SLCO6A1, NRK, GSTK1, MIR214, MIR223,
ZGLP1, ABL1, ACACA, ACAT2, ACHE, ADA, AGRP, AKT2, AMD1, AMD1P2, ANGPT1, APOA4, APOB, AQP2, ARSA, STS, ATF3, BCL2, BTF3P11, CALCR, CASP1, RUNX2, CD28, CD80, CD34,
CD68, CDKN2A, CCR5, CCR6, CCR7, CMKLR1, CNR1, COMT, CRK, MAPK14, VCAN, CTSS, CX3CR1, CYP1A1, CYP2B6, CYP2C19, CYP2C8, CYP2D6, CYP3A5, DBP, DDIT3, DDT, CFD, ATN1, ELANE,
ENG, FBL, ESR1, F3, FABP4, FGF13, FLOT2, GCK, GHR, GLA, GNAS, GOT2, GPT, GRP, GUCA2A, HLA-DQA1, HLA-G, HMGB1, HMOX1, HSPA4, CCN1, IL4, INSRR, JAK2, KDR,
LECT2, LPL, EPCAM, MMP3, MT-CO2, MTTP, NBN, NFKB1, GNE, NOS1, NOTCH1, NPY, NPPB, NPPC, NTRK1, PDZK1, PGF, PIN1, PLG, PRL, PTGS1, PTGS2, PTHLH, PTH1R, RAC1,
RARRES2, S100A4, S100A12, SCT, CCL5, CXCL12, SELP, SLC2A4, SLC9A3, HNF1A, TCF7L2, TFE3, TFF1, TGFA, THBD, TIMP1, TMSB4X, TNFRSF1A, TRPC5, TWIST1, SCGB1A1, CXCR4, AIMP2, CUBN, USP9X,
RASAL1, SOCS3, ARTN, SLC22A6, GRAP2, BMS1, ATP6AP2, AHSA1, ADAMTS13, DDAH1, RNF19A, SOSTDC1, B3GAT1, HPGDS, FLVCR1, HIPK2, KLF15, SETD2, TNFRSF12A, WNT4, CMAS, SLC2A9, AHRR, PINK1, VKORC1,
AFG2B, FTO, RHBDF2, SETD7, GLIS2, ORAI1, DNER, AZIN2, ERFE, ZNF746, OR10A4, GADL1, MIR145, MIR150, MIR155, MIR17, MIR29B1, MIR29B2, MIR30B, OCLN, MTCO2P12, SERPINA3, ABO, ACLY, ACP5,
ACTN4, ADAM10, ADD1, ADORA2B, ADRB2, JAG1, APLNR, AGXT, AKT1, AKR1B1, ALOX5, ALOX5AP, AMELX, ANG, ANPEP, ANXA1, ANXA5, APEX1, APP, FAS, AQP5, ABCC6, SERPINC1, ATP12A, ATP2A3,
ATP4A, AVPR2, BCL3, BCR, BDKRB2, CXCR5, BMI1, BMP4, BNIP3, BRCA1, BSG, BTK, C4A, CALR, CASP3, CAV1, CBS, CCNT1, CCNT2, CD19, CD40LG, CDA, CDC42, CDK9, CDKN1B,
CEACAM5, CENPC, CGA, CHI3L1, LYST, CKM, CLCNKB, CMA1, ACKR2, COL3A1, COL4A1, COL9A1, COL9A2, COL9A3, COL11A2, COMP, CP, CLDN7, CPOX, CREB1, CRH, CRY1, CRYZ, CSE1L, CSF1R,
CSF2, CSF3, CTF1, CTNND1, CTSL, CUX1, CYBA, CYBB, CYP1A2, CYP2C9, CYP19A1, CD55, DDOST, DHCR24, DLG4, DRD1, DRD2, DRD4, EDA, LPAR1, MEGF8, EGR1, ENO1, EPHX2, ERBB4,
ESRRG, EXTL2, EYA1, EZH2, F2, F2RL1, F8, FABP2, FABP3, PTK2B, FBN1, EFEMP1, FGF1, FGF8, FGFR1, FLT3, FMO3, FOS, G6PC1, GALNT3, GAS6, GGCX, GLB1, GLRX, GNB3,
XCR1, CXCR3, GPX1, GPX3, GSR, GSTM2, GSTP1, GUCA2B, GZMB, HFE, HLA-B, HSD11B2, HSF1, HSPA1A, HSPA1B, HSPB1, HSPB2, HSP90AA1, HSPD1, HSPG2, TNC, IFI35, IFNA1, IFNA13, IL2,
IL4R, IL6R, IL6ST, IL9, IL13, ILK, INSR, IRAK1, IRF4, ITGA2, ITGB2, JUN, KCNJ1, KCNJ11, KCNMB1, KLKB1, KNG1, KRAS, KRT18, LAMA3, LAMC1, LDLR, LHCGR, LRPAP1, LTA,
LTB, SMAD7, MANBA, MAS1, MCAM, MDK, MEN1, MEST, MITF, MMP19, CD200, MPI, MSX2, MT1B, MTR, RNR2, MTRR, MUC7, MYH2, MYO7B, NAGLU, NFATC1, NHS, NOS2, NOTCH3,
CCN3, NPR3, SLC11A2, NT5E, OGN, P2RY1, PEBP1, PAPPA, PRKN, PCOLCE, PCYT1A, PDC, PDK1, PDK4, SERPINF1, PER1, PFN1, PHB1, PIK3C3, PKHD1, PLAT, PLCB2, PLD1, PLD2, PLIN1,
POMC, POU1F1, POU2F1, POU2F2, PTPA, PRKAA1, PRKAA2, PRKAB1, PRKCA, MAPK3, WNK3, PSEN1, PTGDS, PTGER4, PTK2, RAC2, RARA, PLAAT4, RBP4, RELA, RENBP, ROS1, RPL41, RPS6KA1, DDI2,
RTN1, S100A1, S100A6, S100A8, S100A9, S100A10, S100B, SAA3P, ACSM3, SCN7A, SCN8A, CCL4, CCL14, SDC1, SFRP5, SHMT1, SLC2A1, SLC3A1, SLC4A1, SLC6A8, SLC20A1, SMN1, SMN2, SMS, SOD3,
SOX9, SPG7, SRY, SSRP1, STAT1, STAT3, TAGLN, TALDO1, TAFAZZIN, TCF21, TCN1, TEAD1, TFF2, TFRC, TG, TGFBR2, THBS1, THRA, TIMP2, TJP1, TKT, TLR3, TNNI3, TNXB, TPH1,
TPM3, HSP90B1, TRPC3, TRPM2, TSC2, TYRO3, UCP1, UCP3, VEGFC, VHL, WNT1, WNT10B, WRN, WT1, PXDN, ST8SIA4, TFEB, TFPI2, HBHR, TAM, LZTR1, EPX, BRAP, SOAT2, SOCS1,
PDE5A, IRS2, BECN1, MBTPS1, TNFSF14, TNFSF12, TNFSF9, TNFRSF6B, TNFRSF10D, CCN4, HDAC3, NR1I2, VNN1, SPHK1, HSPB3, PGLYRP1, XPR1, KLF4, COX5A, NTN1, AIM2, ATG5, ROCK2, LITAF, TBPL1,
PTGES, BCAR1, RBM39, AKAP12, KLK4, ELMO1, MAGI2, GFPT2, FGF19, HDAC6, LRPPRC, ZMPSTE24, FSTL3, STUB1, MARCHF6, CITED2, WFDC2, SPON1, TOMM40, CAP1, MTHFS, TXNIP, RGS14, LEFTY1, OGA,
PGRMC1, HCP5, C1QL1, PRDX3, SDS, IL24, RIPK3, POLI, IRAK3, SLCO2B1, VASH1, PLA2R1, SCAP, ATG2A, ACSBG1, MLC1, NBEAL2, CLEC16A, ADGRL3, ANGPTL2, SLC39A14, RBFOX2, SMUG1, RIGI, AMACR,
LY96, PLA2G15, CADM1, PART1, MXRA5, WWTR1, VPS33B, ERAL1, RNU6-6P, FETUB, DKK3, IL17B, TINAG, SGSM3, CD274, UBIAD1, CERS2, ERVW-1, KCNIP2, IL20, F11R, FOXP3, SAMD12, EXOSC3, ATL1,
RMDN1, DCXR, HSPA14, RASL12, VTA1, GDE1, NBAS, ARID4B, TM6SF2, TLR9, DLL4, EGLN1, P4HTM, MARCHF5, DYM, TRPM7, MARCHF1, SLC52A1, RMDN3, RCBTB1, ADI1, RNLS, CHDH, SMPD3, KLK15,
AMBRA1, SYBU, FAR2, TMEM126B, ACSS2, APOM, TRPV5, CFAP298, SPHK2, LXN, CD248, CFAP97, TRIB3, CXCL16, ZNF77, TRPV4, ERVK-6, NOD2, XYLT2, ROBO3, INF2, AGXT2, RAPH1, WNK1, GATM,
UBE2Z, MBOAT7, FSD1, CDC73, CORO7, STEAP4, MYH14, GSDMD, CYBRD1, ADM2, COQ8B, SESN2, FSD1L, SARNP, NKX6-2, NT5C1A, ACCS, TMEM60, UMODL1, ESAM, MYOCD, MUC16, DBA2, C1QTNF1, C1QTNF3,
VASN, APOA5, MRGPRF, LRG1, PTRH1, MUC17, SIRPA, NRG4, IL34, HJV, MOB3C, FAM78B, RMDN2, CREBRF, MLKL, CENPV, UCMA, FNDC5, CASC2, COL6A5, AQP11, BTBD8, NOP14-AS1, LINC00667, LINC01139,
GOLGA6A, MCIDAS, SLCO4C1, TICAM2, ENHO, THEMIS, MIR122, MIR126, MIR133A2, MIR142, MIR143, MIR146A, MIR181A2, MIR19B1, MIR20A, MIR200B, MIR206, MIR210, MIR212, MIR29A, MIR29C, MIR33A, MIR34A, TNFSF12-TNFSF13, EIF2AK4,
MIR302B, TRIM72, STARD7, MIR376B, MIR146B, NPS, NCF1, SFTPA1, MIR421, CCR2, KTWS, C20orf181, LINC00963, TMX2-CTNND1, COMMD3-BMI1, ERVK-20, PERCC1, SKAP1-AS2, CERNA3, SIRT1-AS, LOC110673971

UMLS: C1561643
